Disease: primary angle-closure glaucoma
Species: Xenopus laevis
Database: Alliance of Genome Resources disease annotations
Description: An angle-closure glaucoma characterized by closure of the anterior chamber angle by an intrinsic defect such that aqueous outflow is blocked and the intraocular pressure becomes inappropriately elevated leading to optic nerve damage and visual field loss. Primary angle-closure glaucoma has symptom progressive peripheral vision loss, decreased vision, and pain, redness, and headache in acute cases. Primary angle closure glaucoma can be caused by anatomically narrow angle, defects in the trabecular meshwork, and iris abnormalities. Primary angle-closure glaucoma has a strong genetic component.
Identifier: DOID:1405
Synonyms: HEREDITARY GLAUCOMA, PRIMARY CLOSED-ANGLE; PCAG; primary closed-angle glaucoma
Parent terms: is a angle-closure glaucoma
Evidence codes: IEA electronic annotation

Associated genes (7):
- col18a1.S (collagen type XVIII alpha 1 S homeolog): implicated via orthology, IEA based on COL18A1 (Hsa)
- myrf.L (myelin regulatory factor L homeolog): implicated via orthology, IEA based on MYRF (Hsa)
- anapc2.L (anaphase promoting complex subunit 2 L homeolog): marker via orthology, IEA based on ANAPC2 (Hsa)
- acvr1.L (activin A receptor type 1 L homeolog): implicated via orthology, IEA based on ACVR1 (Hsa)
- col18a1.L (collagen type XVIII alpha 1 L homeolog): implicated via orthology, IEA based on COL18A1 (Hsa)
- myrf.S (myelin regulatory factor S homeolog): implicated via orthology, IEA based on MYRF (Hsa)
- acvr1.S (activin A receptor type 1 S homeolog): implicated via orthology, IEA based on ACVR1 (Hsa)
